Organism: Bos taurus
Source: Gene Ontology annotations
Aspect: biological process
Evidence codes: IEA electronic annotation

Genes annotated directly (1):
- FOLR1 (folate receptor alpha): involved in, IEA

GO term: cellular response to folic acid
Any process that results in a change in state or activity of a cell (in terms of movement, secretion, enzyme production, gene expression, etc.) as a result of a folic acid stimulus.
Identifier: GO:0071231
Synonyms: response to folate; response to vitamin B9
Parent terms: is a response to folic acid; is a cellular response to vitamin; is a cellular response to nitrogen compound; is a cellular response to oxygen-containing compound
